Photobacterium phosphoreum: curated Gene Ontology annotations
Source: UniProt-GOA
Evidence codes: EXP inferred from experiment; IDA direct assay

acyltransferase activity (molecular function, GO:0016746)
- luxD (Acyl transferase): enables, IDA PMID:6147345

long-chain-fatty-acyl-CoA reductase (NADP+) activity (molecular function, GO:0050062)
- luxC (Long-chain acyl-protein thioester reductase): enables, IDA PMID:6833298

riboflavin synthase activity (molecular function, GO:0004746)
- ribE (Riboflavin synthase): enables, EXP PMID:8144477
